# adherens junction maintenance

Organism: Mus musculus
Source: Gene Ontology annotations
Aspect: biological process
Evidence codes: IBA biological aspect of ancestor; IDA direct assay; IEA electronic annotation; IMP mutant phenotype; ISO sequence orthology

The maintenance of an adherens junction. An adherens junction is a cell-cell junction composed of the epithelial cadherin-catenin complex at which the cytoplasmic face of the plasma membrane is attached to actin filaments.

Genes annotated directly (6):
- Afdn (afadin, adherens junction formation factor): acts upstream of or within, IMP PMID:25100583 | involved in, IBA
- Fermt2 (fermitin family member 2): involved in, IMP PMID:28799653; IEA; ISO
- Inava (innate immunity activator): involved in, IDA PMID:29420262; IBA; IEA; ISO
- Mtss1 (MTSS I-BAR domain containing 1): acts upstream of or within, IMP PMID:21406566 | involved in, IBA
- Pkp2 (plakophilin 2): involved in, ISO; IEA
- Tjp1 (tight junction protein 1): involved in, ISO

Further genes annotated to more specific terms (3):
Plekha7, Kifc3, Camsap3

Identifier: GO:0034334
Parent terms: is a adherens junction organization; is a cell-cell junction maintenance
Child terms with annotated genes: zonula adherens maintenance (3)
